Dengue virus full_polyprotein 1..3387
Homo sapiens, Enrichr library Virus-Host PPI P-HIPSTer 2020

Set type: human proteins that interact, or are predicted to interact, with a virus or viral protein
Resource: http://phipster.org/

Genes (89):
AHCY AMBP AP2A1 APP ARHGEF4 BAG3 BIRC2 BIRC3 BRCA1 CALM1 CD101 CD244 CD4 CD8A CD8B CDK2 CSNK2A1 CTNNB1 CUL1 CUL3 DDX3X ELAVL1 EP300 ESR1 EZR
FN1 GPA33 GRB2 GSK3B HAPLN1 HSP90AA1 HSP90AB1 HSPA4 HSPA5 HSPA8 IGSF3 IGSF6 IGSF8 IGSF9 ITGA4 KIR3DS1 LARS1 LILRB1 LILRB2 MSN MXRA8 NDUFA9 NPM1 NPTN PFAS
PIK3R1 PKN2 PPP1CA PSMD1 PSME2 PSME3 PXN RAD23B SFN SIRPA SIRPB1 SIRPB2 SPINT2 SPTAN1 SQSTM1 SRC SRPK2 STAT1 STAT3 STX3 STX4 TLN1 TREM2 TRGV3 TRIM28
UBC UBD VARS1 VCAM1 VCP VPREB3 VSTM2B XIAP YWHAB YWHAE YWHAG YWHAH YWHAQ YWHAZ
